Organism: Saccharomyces cerevisiae S288C
Source: Saccharomyces Genome Database phenotype annotations

Genes whose perturbation gives this phenotype (1):
- GPD1 (glycerol-3-phosphate dehydrogenase (NAD(+)) GPD1): overexpression, classical genetics PMID:9234667

Phenotype: chemical compound accumulation: increased (butane-2,3-diol)
Parent terms: is a chemical compound accumulation: increased
